Organism: Drosophila melanogaster
Source: Gene Ontology annotations
Aspect: biological process
Evidence codes: IBA biological aspect of ancestor; ISS sequence or structural similarity

Genes annotated directly (2):
- Blos4 (Biogenesis of lysosome-related organelles complex 1, subunit 4): involved in, IBA
- Shrm (Shroom): involved in, ISS

GO term: melanosome organization
A process that is carried out at the cellular level which results in the assembly, arrangement of constituent parts, or disassembly of a melanosome. A melanosome is a tissue-specific, membrane-bounded cytoplasmic organelle within which melanin pigments are synthesized and stored.
Identifier: GO:0032438
Synonyms: melanosome organisation
Parent terms: is a pigment granule organization
